Organism: Homo sapiens
Source: miEAA, GO Annotations indirect mature

microRNAs (50):
hsa-let-7a-5p hsa-let-7b-5p hsa-let-7c-5p hsa-let-7f-5p hsa-miR-106b-5p hsa-miR-1264 hsa-miR-128-3p hsa-miR-130b-3p hsa-miR-155-5p hsa-miR-16-5p hsa-miR-17-5p hsa-miR-181b-5p hsa-miR-181d-5p hsa-miR-185-3p hsa-miR-193b-3p hsa-miR-19a-3p hsa-miR-19b-3p hsa-miR-20a-5p hsa-miR-20b-5p hsa-miR-218-5p hsa-miR-221-3p hsa-miR-23a-3p hsa-miR-25-3p hsa-miR-301b-3p hsa-miR-30a-5p
hsa-miR-32-5p hsa-miR-361-5p hsa-miR-363-3p hsa-miR-367-3p hsa-miR-421 hsa-miR-423-3p hsa-miR-4325 hsa-miR-454-3p hsa-miR-5003-3p hsa-miR-504-5p hsa-miR-519d-3p hsa-miR-548au-3p hsa-miR-615-3p hsa-miR-652-3p hsa-miR-7-5p hsa-miR-744-5p hsa-miR-766-3p hsa-miR-7703 hsa-miR-889-3p hsa-miR-92a-3p hsa-miR-92b-3p hsa-miR-93-3p hsa-miR-93-5p hsa-miR-935 hsa-miR-9500

microRNA set: CCR4-NOT core complex (GO:0030015)
